# AT5G45580 binding targets (part 1 of 2)

Organism: Arabidopsis thaliana
Source: Plant Cistrome DAP-seq (O'Malley et al. 2016)
Assay: DAP-seq on native, methylated leaf genomic DNA
Peaks: 16900
Target rule: peak summit from 1,000 bp upstream to 200 bp downstream of the gene start

Genes with a peak near their start (4922):
4CL8, 5PTASE11, A/N-InvB, AAE15, AAK6, AAP1, AAP4, AAP8, AAPT2, AAT, ABA2, ABC4, ABCA4, ABCA7, ABCB23, ABCB4, ABCB9, ABCC1, ABCC14, ABCC15, ABCC2, ABCC4, ABCC5, ABCG20, ABCG43,
ABCI10, ABCI11, ABIL3, ABO1, ACBP3, ACHT3, ACHT4, ACI1, ACLA-3, ACO2, ACP1, ACR10, ACR4, ACR6, ACR8, ACS10, ACT11, ACT4, ACX3, ADF3, ADH1, ADS1, AFP1, AG, AGD11,
AGD15, AGL103, AGL105, AGL28, AGL41, AGL56, AGL6, AGL65, AGL71, AGL72, AGL75, AGL82, AGL97, AGO4, AGO6, AGO9, AGP20, AGP22, AGP40, AGP41, AGP5, AGP7, AGT2, AHA10, AHG11,
AHP1, AHP3, AIG2L, AIL7, AILP1, AL3, ALA3, ALDH10A9, ALDH11A3, ALDH12A1, ALE1, ALIS1, ALKBH2, ALN, ALS3, AMT1;1, AMT1;4, AMT1;5, AMT2, ANNAT8, AO4, AOS, AOX1A, APC2, APG10,
APK2B, APK4, APO3, APP1, APR1, APR2, APRL7, APS1, APS2, APS3, APT4, APT5, APX1, APY1, AR192, ARA12, ARAB-1, ARAC1, AREB3, ARF16, ARF17, ARF19, ARF4, ARF6, ARFA1F,
ARFB1A, ARFB1B, ARI1, ARL, ARO2, ARO3, ARP8, ARR4, ASD1, ASHH4, ASN3, ASP1, AT1G01073, AT1G01115, AT1G01130, AT1G01230, AT1G01305, AT1G01310, AT1G01490, AT1G01540, AT1G01770, AT1G01810, AT1G01910, AT1G02030, AT1G02110,
AT1G02150, AT1G02540, AT1G02550, AT1G02630, AT1G02710, AT1G02870, AT1G02952, AT1G03020, AT1G03022, AT1G03030, AT1G03106, AT1G03250, AT1G03365, AT1G03570, AT1G03650, AT1G03670, AT1G03920, AT1G03940, AT1G03960, AT1G04000, AT1G04090, AT1G04300, AT1G04420, AT1G04501, AT1G04680,
AT1G04780, AT1G04960, AT1G04970, AT1G04985, AT1G05280, AT1G05410, AT1G05430, AT1G05510, AT1G05770, AT1G05780, AT1G05894, AT1G05950, AT1G06270, AT1G06645, AT1G06710, AT1G06760, AT1G06810, AT1G06830, AT1G06900, AT1G07040, AT1G07070, AT1G07190, AT1G07300, AT1G07440, AT1G07485,
AT1G07750, AT1G07885, AT1G07940, AT1G08005, AT1G08040, AT1G08165, AT1G08310, AT1G08350, AT1G08360, AT1G08580, AT1G08670, AT1G08845, AT1G08900, AT1G08940, AT1G09040, AT1G09060, AT1G09150, AT1G09160, AT1G09230, AT1G09245, AT1G09520, AT1G09575, AT1G09640, AT1G09660, AT1G09680,
AT1G10000, AT1G10020, AT1G10090, AT1G10120, AT1G10400, AT1G10440, AT1G10455, AT1G10586, AT1G10588, AT1G10650, AT1G10652, AT1G10900, AT1G11040, AT1G11050, AT1G11330, AT1G11380, AT1G11480, AT1G11710, AT1G11785, AT1G11860, AT1G11930, AT1G12064, AT1G12290, AT1G12300, AT1G12310,
AT1G12411, AT1G12423, AT1G12450, AT1G12470, AT1G12490, AT1G12672, AT1G12790, AT1G12805, AT1G12810, AT1G12870, AT1G12938, AT1G12960, AT1G13190, AT1G13200, AT1G13448, AT1G13570, AT1G13605, AT1G13680, AT1G13755, AT1G13810, AT1G13880, AT1G13920, AT1G14070, AT1G14170, AT1G14180,
AT1G14210, AT1G14250, AT1G14300, AT1G14330, AT1G14500, AT1G14550, AT1G14710, AT1G14730, AT1G14930, AT1G15030, AT1G15045, AT1G15120, AT1G15190, AT1G15230, AT1G15240, AT1G15330, AT1G15385, AT1G15450, AT1G15757, AT1G15760, AT1G15790, AT1G16020, AT1G16445, AT1G16480, AT1G16705,
AT1G16760, AT1G16825, AT1G16840, AT1G16905, AT1G16930, AT1G17147, AT1G17150, AT1G17160, AT1G17285, AT1G17340, AT1G17450, AT1G17500, AT1G17615, AT1G17640, AT1G17780, AT1G17790, AT1G17860, AT1G17930, AT1G17940, AT1G18180, AT1G18210, AT1G18410, AT1G18420, AT1G18486, AT1G18490,
AT1G18550, AT1G18560, AT1G18770, AT1G18773, AT1G18820, AT1G18871, AT1G19000, AT1G19190, AT1G19200, AT1G19210, AT1G19260, AT1G19290, AT1G19373, AT1G19376, AT1G19460, AT1G19490, AT1G19660, AT1G19690, AT1G19715, AT1G19750, AT1G20040, AT1G20070, AT1G20135, AT1G20240, AT1G20250,
AT1G20460, AT1G20530, AT1G20540, AT1G20570, AT1G20580, AT1G20640, AT1G20690, AT1G20735, AT1G20790, AT1G20800, AT1G20810, AT1G20820, AT1G20940, AT1G21010, AT1G21080, AT1G21327, AT1G21380, AT1G21395, AT1G21500, AT1G21540, AT1G21590, AT1G21680, AT1G21835, AT1G22100, AT1G22160,
AT1G22190, AT1G22230, AT1G22403, AT1G22440, AT1G22460, AT1G22470, AT1G22510, AT1G22600, AT1G22610, AT1G22630, AT1G22970, AT1G23030, AT1G23037, AT1G23052, AT1G23110, AT1G23120, AT1G23130, AT1G23140, AT1G23160, AT1G23340, AT1G23350, AT1G23410, AT1G23460, AT1G23590, AT1G23610,
AT1G23640, AT1G23650, AT1G23660, AT1G23670, AT1G23690, AT1G23770, AT1G23830, AT1G23940, AT1G24267, AT1G24320, AT1G24420, AT1G24430, AT1G24440, AT1G25460, AT1G25550, AT1G26130, AT1G26140, AT1G26200, AT1G26320, AT1G26400, AT1G26580, AT1G26640, AT1G26650, AT1G26680, AT1G26762,
AT1G26771, AT1G26773, AT1G26916, AT1G26970, AT1G26976, AT1G27070, AT1G27090, AT1G27190, AT1G27350, AT1G27480, AT1G27530, AT1G27550, AT1G27860, AT1G28060, AT1G28135, AT1G28500, AT1G28530, AT1G28590, AT1G28640, AT1G28770, AT1G28780, AT1G28930, AT1G29120, AT1G29180, AT1G29200,
AT1G29210, AT1G29490, AT1G29520, AT1G29620, AT1G29740, AT1G29785, AT1G29790, AT1G29800, AT1G29830, AT1G30016, AT1G30070, AT1G30250, AT1G30290, AT1G30300, AT1G30470, AT1G30550, AT1G30660, AT1G30800, AT1G30880, AT1G30890, AT1G31300, AT1G31335, AT1G31400, AT1G31490, AT1G31670,
AT1G31780, AT1G31910, AT1G31950, AT1G32360, AT1G32375, AT1G32530, AT1G32740, AT1G32780, AT1G32810, AT1G32950, AT1G33010, AT1G33020, AT1G33055, AT1G33090, AT1G33110, AT1G33220, AT1G33415, AT1G33475, AT1G33710, AT1G33780, AT1G33850, AT1G33900, AT1G33910, AT1G33970, AT1G34041,
AT1G34042, AT1G34050, AT1G34060, AT1G34070, AT1G34200, AT1G34320, AT1G34360, AT1G34420, AT1G34480, AT1G34630, AT1G34640, AT1G34770, AT1G35320, AT1G35410, AT1G35780, AT1G36070, AT1G36095, AT1G37113, AT1G41920, AT1G42190, AT1G43630, AT1G44608, AT1G44760, AT1G45165, AT1G45234,
AT1G45236, AT1G45248, AT1G47278, AT1G47400, AT1G47570, AT1G48090, AT1G48325, AT1G48570, AT1G48580, AT1G48650, AT1G48745, AT1G48780, AT1G48820, AT1G48912, AT1G48950, AT1G49015, AT1G49100, AT1G49170, AT1G49220, AT1G49230, AT1G49380, AT1G49470, AT1G49475, AT1G49520, AT1G49560,
AT1G49700, AT1G49730, AT1G50000, AT1G50100, AT1G50110, AT1G50603, AT1G50880, AT1G50910, AT1G50920, AT1G51080, AT1G51130, AT1G51340, AT1G51380, AT1G51440, AT1G51610, AT1G51790, AT1G51805, AT1G51850, AT1G52070, AT1G52130, AT1G52180, AT1G52330, AT1G52460, AT1G52470, AT1G52695,
AT1G52700, AT1G52790, AT1G52800, AT1G52857, AT1G52860, AT1G52870, AT1G52930, AT1G52990, AT1G53163, AT1G53200, AT1G53210, AT1G53350, AT1G53400, AT1G53410, AT1G53420, AT1G53460, AT1G53610, AT1G53620, AT1G53625, AT1G53690, AT1G53815, AT1G53820, AT1G54020, AT1G54215, AT1G54320,
AT1G54410, AT1G54420, AT1G54530, AT1G54540, AT1G54550, AT1G54575, AT1G54650, AT1G54840, AT1G54880, AT1G54890, AT1G54920, AT1G54980, AT1G55070, AT1G55160, AT1G55200, AT1G55220, AT1G55230, AT1G55360, AT1G55530, AT1G55546, AT1G55630, AT1G55660, AT1G55690, AT1G55700, AT1G55750,
AT1G55760, AT1G55770, AT1G55820, AT1G55840, AT1G55928, AT1G56020, AT1G56090, AT1G56130, AT1G56345, AT1G56350, AT1G56380, AT1G56385, AT1G56400, AT1G56418, AT1G56620, AT1G56630, AT1G56670, AT1G56700, AT1G57570, AT1G57600, AT1G57610, AT1G57613, AT1G57670, AT1G57690, AT1G57710,
AT1G57720, AT1G57790, AT1G57906, AT1G58007, AT1G58025, AT1G58037, AT1G58235, AT1G58280, AT1G59725, AT1G59740, AT1G59780, AT1G60070, AT1G60320, AT1G60340, AT1G60370, AT1G60590, AT1G60670, AT1G60783, AT1G61165, AT1G61180, AT1G61240, AT1G61400, AT1G61410, AT1G61415, AT1G61420,
AT1G61540, AT1G61780, AT1G61790, AT1G61850, AT1G61860, AT1G61910, AT1G61930, AT1G62050, AT1G62181, AT1G62250, AT1G62301, AT1G62333, AT1G62350, AT1G62420, AT1G62421, AT1G62510, AT1G62680, AT1G62690, AT1G62820, AT1G62886, AT1G62920, AT1G63206, AT1G63230, AT1G63480, AT1G63660,
AT1G63750, AT1G64100, AT1G64235, AT1G64290, AT1G64295, AT1G64360, AT1G64470, AT1G64530, AT1G64561, AT1G64583, AT1G64590, AT1G64830, AT1G64840, AT1G64850, AT1G64910, AT1G65230, AT1G65295, AT1G65483, AT1G65484, AT1G65720, AT1G65900, AT1G66060, AT1G66110, AT1G66210, AT1G66250,
AT1G66310, AT1G66330, AT1G66553, AT1G66780, AT1G66810, AT1G66820, AT1G66900, AT1G67150, AT1G67170, AT1G67238, AT1G67455, AT1G67460, AT1G67470, AT1G67530, AT1G67540, AT1G67600, AT1G67620, AT1G67670, AT1G67855, AT1G67860, AT1G67865, AT1G67870, AT1G67890, AT1G68030, AT1G68040,
AT1G68160, AT1G68180, AT1G68230, AT1G68238, AT1G68260, AT1G68300, AT1G68410, AT1G68420, AT1G68430, AT1G68440, AT1G68650, AT1G68670, AT1G68680, AT1G68700, AT1G68820, AT1G69330, AT1G69340, AT1G69485, AT1G69510, AT1G69520, AT1G69526, AT1G69572, AT1G69610, AT1G69860, AT1G70030,
AT1G70209, AT1G70280, AT1G70350, AT1G70360, AT1G70430, AT1G70505, AT1G70640, AT1G70900, AT1G70944, AT1G70949, AT1G70950, AT1G70990, AT1G71000, AT1G71140, AT1G71370, AT1G71410, AT1G71500, AT1G71520, AT1G71695, AT1G71850, AT1G71940, AT1G72020, AT1G72030, AT1G72100, AT1G72350,
AT1G72460, AT1G72480, AT1G72510, AT1G72530, AT1G72550, AT1G72600, AT1G72620, AT1G72660, AT1G72820, AT1G72890, AT1G72900, AT1G72950, AT1G73325, AT1G73380, AT1G73440, AT1G73580, AT1G73600, AT1G73602, AT1G73630, AT1G73650, AT1G73970, AT1G74120, AT1G74130, AT1G74205, AT1G74220,
AT1G74250, AT1G74330, AT1G74453, AT1G74456, AT1G74510, AT1G74730, AT1G74929, AT1G75163, AT1G75166, AT1G75200, AT1G75210, AT1G75260, AT1G75295, AT1G75360, AT1G75620, AT1G75810, AT1G76230, AT1G76270, AT1G76280, AT1G76290, AT1G76350, AT1G76550, AT1G76640, AT1G76940, AT1G77160,
AT1G77400, AT1G77570, AT1G77620, AT1G77680, AT1G77682, AT1G77855, AT1G77910, AT1G78140, AT1G78150, AT1G78172, AT1G78260, AT1G78265, AT1G78280, AT1G78400, AT1G78420, AT1G78520, AT1G78720, AT1G78780, AT1G78800, AT1G78830, AT1G78850, AT1G78930, AT1G78990, AT1G79030, AT1G79130,
AT1G79190, AT1G79480, AT1G79510, AT1G79540, AT1G80120, AT1G80130, AT1G80280, AT1G80320, AT1G80500, AT1G80580, AT1G80810, AT1G80850, AT1G80910, AT1G80930, AT1G80940, AT2G01023, AT2G01060, AT2G01100, AT2G01160, AT2G01275, AT2G01422, AT2G01600, AT2G01610, AT2G01800, AT2G01900,
AT2G02050, AT2G02060, AT2G02148, AT2G02590, AT2G03010, AT2G03020, AT2G03180, AT2G03505, AT2G03740, AT2G03821, AT2G03930, AT2G04045, AT2G04170, AT2G04220, AT2G04230, AT2G04235, AT2G04395, AT2G04400, AT2G04690, AT2G05400, AT2G05420, AT2G05540, AT2G05590, AT2G05760, AT2G05812,
AT2G06095, AT2G06166, AT2G06500, AT2G07120, AT2G07290, AT2G07362, AT2G09795, AT2G11271, AT2G11462, AT2G11891, AT2G12400, AT2G12646, AT2G12977, AT2G13272, AT2G13295, AT2G14255, AT2G14290, AT2G14660, AT2G14800, AT2G14810, AT2G14830, AT2G14835, AT2G14860, AT2G14878, AT2G15280,
AT2G15340, AT2G15360, AT2G15500, AT2G15560, AT2G15710, AT2G16016, AT2G16030, AT2G16040, AT2G16050, AT2G16245, AT2G16250, AT2G16360, AT2G16595, AT2G17060, AT2G17080, AT2G17110, AT2G17140, AT2G17150, AT2G17160, AT2G17170, AT2G17280, AT2G17360, AT2G17650, AT2G17660, AT2G17710,
AT2G17830, AT2G17880, AT2G18180, AT2G18193, AT2G18196, AT2G18240, AT2G18330, AT2G18370, AT2G18465, AT2G18590, AT2G18670, AT2G18850, AT2G19060, AT2G19080, AT2G19220, AT2G19270, AT2G19350, AT2G19540, AT2G19572, AT2G19680, AT2G19730, AT2G19910, AT2G19920, AT2G19960, AT2G20050,
AT2G20100, AT2G20110, AT2G20150, AT2G20210, AT2G20362, AT2G20500, AT2G20562, AT2G20590, AT2G20721, AT2G20722, AT2G20723, AT2G20740, AT2G20784, AT2G20805, AT2G20835, AT2G21250, AT2G21550, AT2G21920, AT2G21930, AT2G22030, AT2G22060, AT2G22088, AT2G22100, AT2G22110, AT2G22120,
AT2G22122, AT2G22320, AT2G22400, AT2G22460, AT2G22590, AT2G22620, AT2G22730, AT2G22795, AT2G22960, AT2G23060, AT2G23090, AT2G23118, AT2G23142, AT2G23171, AT2G23300, AT2G23321, AT2G23390, AT2G23450, AT2G23650, AT2G23790, AT2G23950, AT2G24020, AT2G24040, AT2G24140, AT2G24205,
AT2G24250, AT2G24370, AT2G24380, AT2G24390, AT2G24550, AT2G24580, AT2G24600, AT2G24650, AT2G24670, AT2G24700, AT2G24735, AT2G24830, AT2G24834, AT2G25130, AT2G25370, AT2G25510, AT2G25560, AT2G25625, AT2G25770, AT2G25910, AT2G26100, AT2G26200, AT2G26210, AT2G26267, AT2G26270,
AT2G26370, AT2G26380, AT2G26490, AT2G26690, AT2G27080, AT2G27160, AT2G27260, AT2G27360, AT2G27402, AT2G27420, AT2G27430, AT2G27460, AT2G27480, AT2G27505, AT2G27630, AT2G27720, AT2G27980, AT2G28080, AT2G28105, AT2G28140, AT2G28220, AT2G28270, AT2G28330, AT2G28430, AT2G28440,
AT2G28450, AT2G28460, AT2G28580, AT2G28620, AT2G28770, AT2G28780, AT2G28920, AT2G29040, AT2G29150, AT2G29360, AT2G29452, AT2G29520, AT2G29679, AT2G29770, AT2G29810, AT2G29820, AT2G29830, AT2G29880, AT2G29995, AT2G30000, AT2G30230, AT2G30350, AT2G30362, AT2G30380, AT2G30530,
AT2G30540, AT2G30600, AT2G30840, AT2G30850, AT2G30990, AT2G31005, AT2G31010, AT2G31090, AT2G31271, AT2G31490, AT2G31700, AT2G31710, AT2G31945, AT2G32050, AT2G32090, AT2G32140, AT2G32190, AT2G32210, AT2G32350, AT2G32470, AT2G32580, AT2G32650, AT2G32750, AT2G32788, AT2G32870,
AT2G32880, AT2G32885, AT2G32970, AT2G33000, AT2G33006, AT2G33090, AT2G33160, AT2G33250, AT2G33255, AT2G33260, AT2G33320, AT2G33420, AT2G33520, AT2G33550, AT2G33585, AT2G33710, AT2G33730, AT2G33760, AT2G33815, AT2G34110, AT2G34123, AT2G34280, AT2G34380, AT2G34400, AT2G34530,
AT2G34540, AT2G34580, AT2G34585, AT2G34740, AT2G34810, AT2G35070, AT2G35310, AT2G35470, AT2G35480, AT2G35580, AT2G35612, AT2G35859, AT2G36140, AT2G36145, AT2G36261, AT2G36330, AT2G36500, AT2G36571, AT2G36580, AT2G36632, AT2G36690, AT2G36700, AT2G36950, AT2G36970, AT2G37050,
AT2G37130, AT2G37240, AT2G37400, AT2G37420, AT2G37470, AT2G37510, AT2G37520, AT2G37530, AT2G37555, AT2G37700, AT2G37730, AT2G37810, AT2G37820, AT2G37840, AT2G37880, AT2G37890, AT2G37900, AT2G37980, AT2G38010, AT2G38180, AT2G38304, AT2G38365, AT2G38410, AT2G38420, AT2G38480,
AT2G38640, AT2G38646, AT2G38660, AT2G38740, AT2G38780, AT2G38820, AT2G38920, AT2G39490, AT2G39500, AT2G39610, AT2G39640, AT2G39650, AT2G39782, AT2G39790, AT2G39851, AT2G39855, AT2G40004, AT2G40081, AT2G40095, AT2G40120, AT2G40230, AT2G40240, AT2G40270, AT2G40310, AT2G40350,
AT2G40390, AT2G40500, AT2G40590, AT2G40650, AT2G40660, AT2G40925, AT2G41120, AT2G41130, AT2G41160, AT2G41190, AT2G41200, AT2G41225, AT2G41250, AT2G41330, AT2G41360, AT2G41480, AT2G41550, AT2G41620, AT2G41640, AT2G41710, AT2G41790, AT2G41820, AT2G41870, AT2G41905, AT2G41910,
AT2G41945, AT2G42150, AT2G42340, AT2G42388, AT2G42390, AT2G42490, AT2G42690, AT2G42700, AT2G42885, AT2G42980, AT2G43110, AT2G43120, AT2G43140, AT2G43180, AT2G43230, AT2G43255, AT2G43261, AT2G43300, AT2G43310, AT2G43340, AT2G43371, AT2G43440, AT2G43450, AT2G43465, AT2G43500,
AT2G43530, AT2G43535, AT2G43600, AT2G43730, AT2G43780, AT2G43850, AT2G43860, AT2G43930, AT2G43990, AT2G44000, AT2G44010, AT2G44130, AT2G44210, AT2G44230, AT2G44260, AT2G44280, AT2G44320, AT2G44580, AT2G44670, AT2G44700, AT2G44770, AT2G44798, AT2G45126, AT2G45250, AT2G45500,
AT2G45600, AT2G45610, AT2G46040, AT2G46050, AT2G46060, AT2G46100, AT2G46140, AT2G46160, AT2G46190, AT2G46200, AT2G46490, AT2G46494, AT2G46495, AT2G46550, AT2G46600, AT2G46787, AT2G46890, AT2G46915, AT2G46940, AT2G47010, AT2G47530, AT2G47550, AT2G47740, AT2G47870, AT2G47880,
AT3G01130, AT3G01142, AT3G01230, AT3G01260, AT3G01270, AT3G01311, AT3G01313, AT3G01360, AT3G01570, AT3G01572, AT3G01580, AT3G01750, AT3G01960, AT3G01980, AT3G02065, AT3G02120, AT3G02250, AT3G02270, AT3G02315, AT3G02320, AT3G02335, AT3G02340, AT3G02450, AT3G02460, AT3G02468,
AT3G02510, AT3G02650, AT3G02770, AT3G02790, AT3G02880, AT3G02910, AT3G02930, AT3G03070, AT3G03080, AT3G03170, AT3G03210, AT3G03240, AT3G03270, AT3G03370, AT3G03456, AT3G03500, AT3G03570, AT3G03580, AT3G03680, AT3G03700, AT3G03773, AT3G03776, AT3G03790, AT3G03990, AT3G04040,
AT3G04050, AT3G04210, AT3G04440, AT3G04480, AT3G04485, AT3G04500, AT3G04640, AT3G04650, AT3G04732, AT3G04760, AT3G04930, AT3G05060, AT3G05170, AT3G05220, AT3G05320, AT3G05327, AT3G05425, AT3G05430, AT3G05470, AT3G05500, AT3G05540, AT3G05675, AT3G05685, AT3G05936, AT3G06019,
AT3G06090, AT3G06150, AT3G06200, AT3G06210, AT3G06620, AT3G06760, AT3G06830, AT3G06840, AT3G06962, AT3G07025, AT3G07070, AT3G07090, AT3G07150, AT3G07250, AT3G07260, AT3G07310, AT3G07350, AT3G07450, AT3G07480, AT3G07710, AT3G07720, AT3G07790, AT3G07940, AT3G08030, AT3G08750,
AT3G08990, AT3G09032, AT3G09035, AT3G09340, AT3G09360, AT3G09380, AT3G09480, AT3G09500, AT3G09510, AT3G09570, AT3G09620, AT3G09830, AT3G09863, AT3G09960, AT3G09975, AT3G09980, AT3G10030, AT3G10035, AT3G10116, AT3G10195, AT3G10200, AT3G10210, AT3G10320, AT3G10415, AT3G10440,
AT3G10750, AT3G10760, AT3G10815, AT3G10820, AT3G10910, AT3G10912, AT3G10986, AT3G11150, AT3G11230, AT3G11310, AT3G11320, AT3G11405, AT3G11470, AT3G11490, AT3G11770, AT3G11780, AT3G12100, AT3G12180, AT3G12370, AT3G12502, AT3G12590, AT3G12730, AT3G12775, AT3G12850, AT3G12860,
AT3G12880, AT3G12977, AT3G13120, AT3G13150, AT3G13160, AT3G13223, AT3G13224, AT3G13277, AT3G13310, AT3G13370, AT3G13430, AT3G13600, AT3G13680, AT3G13700, AT3G13820, AT3G13845, AT3G13898, AT3G13950, AT3G14067, AT3G14170, AT3G14172, AT3G14205, AT3G14260, AT3G14280, AT3G14330,
AT3G14340, AT3G14380, AT3G14390, AT3G14580, AT3G14670, AT3G14710, AT3G14730, AT3G14780, AT3G14890, AT3G15040, AT3G15070, AT3G15080, AT3G15115, AT3G15350, AT3G15395, AT3G15410, AT3G15420, AT3G15490, AT3G15578, AT3G15630, AT3G15640, AT3G15650, AT3G15690, AT3G15800, AT3G15930,
AT3G16200, AT3G16432, AT3G16510, AT3G16552, AT3G16555, AT3G16712, AT3G16740, AT3G16780, AT3G16800, AT3G16840, AT3G16930, AT3G16990, AT3G17120, AT3G17152, AT3G17155, AT3G17230, AT3G17370, AT3G17380, AT3G17410, AT3G17540, AT3G17670, AT3G17712, AT3G17900, AT3G17998, AT3G18170,
AT3G18215, AT3G18580, AT3G18840, AT3G18870, AT3G18880, AT3G18930, AT3G18952, AT3G19030, AT3G19035, AT3G19230, AT3G19240, AT3G19300, AT3G19310, AT3G19550, AT3G19780, AT3G19850, AT3G19910, AT3G19970, AT3G20280, AT3G20300, AT3G20340, AT3G20362, AT3G20365, AT3G20380, AT3G20490,
AT3G20530, AT3G20620, AT3G20900, AT3G20978, AT3G20980, AT3G21000, AT3G21295, AT3G21360, AT3G21380, AT3G21400, AT3G21460, AT3G21470, AT3G21600, AT3G21620, AT3G21710, AT3G21790, AT3G21910, AT3G22030, AT3G22040, AT3G22080, AT3G22142, AT3G22210, AT3G22250, AT3G22350, AT3G22421,
AT3G22580, AT3G22670, AT3G22850, AT3G22961, AT3G22968, AT3G22970, AT3G22980, AT3G23020, AT3G23145, AT3G23170, AT3G23245, AT3G23350, AT3G23390, AT3G23600, AT3G23620, AT3G23690, AT3G23700, AT3G23900, AT3G24000, AT3G24020, AT3G24180, AT3G24230, AT3G24510, AT3G24513, AT3G24517,
AT3G24580, AT3G24710, AT3G24715, AT3G24730, AT3G24850, AT3G25011, AT3G25013, AT3G25030, AT3G25120, AT3G25130, AT3G25210, AT3G25233, AT3G25240, AT3G25290, AT3G25400, AT3G25480, AT3G25545, AT3G25570, AT3G25572, AT3G25573, AT3G25720, AT3G25790, AT3G25930, AT3G25940, AT3G26010,
AT3G26370, AT3G26440, AT3G26450, AT3G26612, AT3G26730, AT3G26750, AT3G26760, AT3G26960, AT3G27100, AT3G27140, AT3G27150, AT3G27220, AT3G27230, AT3G27270, AT3G27550, AT3G27555, AT3G27570, AT3G27860, AT3G27880, AT3G27900, AT3G27910, AT3G27968, AT3G27970, AT3G28155, AT3G28190,
AT3G28260, AT3G28430, AT3G28440, AT3G28460, AT3G28520, AT3G28570, AT3G28620, AT3G28870, AT3G28956, AT3G28958, AT3G28960, AT3G29010, AT3G29075, AT3G29130, AT3G29300, AT3G29375, AT3G29680, AT3G29830, AT3G30160, AT3G30320, AT3G30580, AT3G30730, AT3G30769, AT3G30841, AT3G31051,
AT3G42148, AT3G42150, AT3G42390, AT3G42786, AT3G43110, AT3G43432, AT3G43480, AT3G43580, AT3G43623, AT3G43890, AT3G44006, AT3G44090, AT3G44220, AT3G44510, AT3G44810, AT3G44820, AT3G44830, AT3G45090, AT3G45180, AT3G45210, AT3G45242, AT3G45245, AT3G45440, AT3G45540, AT3G45638,
AT3G45660, AT3G45673, AT3G45700, AT3G45851, AT3G45950, AT3G45955, AT3G46070, AT3G46390, AT3G46600, AT3G46614, AT3G46750, AT3G46840, AT3G46850, AT3G46920, AT3G46930, AT3G46950, AT3G46990, AT3G47070, AT3G47120, AT3G47130, AT3G47170, AT3G47200, AT3G47670, AT3G47675, AT3G47830,
AT3G47980, AT3G48030, AT3G48060, AT3G48230, AT3G48275, AT3G48460, AT3G48570, AT3G48710, AT3G48840, AT3G48980, AT3G49055, AT3G49080, AT3G49100, AT3G49200, AT3G49307, AT3G49480, AT3G49510, AT3G49520, AT3G49540, AT3G49550, AT3G49551, AT3G49725, AT3G49740, AT3G49744, AT3G49770,
AT3G49820, AT3G49900, AT3G50020, AT3G50170, AT3G50210, AT3G50270, AT3G50320, AT3G50373, AT3G50620, AT3G50640, AT3G51075, AT3G51220, AT3G51238, AT3G51410, AT3G51510, AT3G51530, AT3G51540, AT3G51730, AT3G51930, AT3G52030, AT3G52240, AT3G52302, AT3G52330, AT3G52390, AT3G52440,
AT3G52530, AT3G52535, AT3G52550, AT3G52565, AT3G52570, AT3G52620, AT3G52690, AT3G52730, AT3G52748, AT3G52760, AT3G52870, AT3G52920, AT3G53010, AT3G53065, AT3G53310, AT3G53380, AT3G53400, AT3G53402, AT3G53440, AT3G53470, AT3G53560, AT3G53580, AT3G53600, AT3G53611, AT3G53630,
AT3G53740, AT3G53810, AT3G53830, AT3G53840, AT3G53960, AT3G54440, AT3G54450, AT3G54800, AT3G54802, AT3G54880, AT3G54910, AT3G55550, AT3G55700, AT3G55710, AT3G55760, AT3G55795, AT3G55840, AT3G55860, AT3G55870, AT3G55930, AT3G55940, AT3G56130, AT3G56160, AT3G56230, AT3G56250,
AT3G56310, AT3G56420, AT3G56480, AT3G56590, AT3G56760, AT3G56830, AT3G56880, AT3G56930, AT3G57120, AT3G57157, AT3G57460, AT3G57570, AT3G57630, AT3G57640, AT3G57680, AT3G57970, AT3G57980, AT3G58090, AT3G58110, AT3G58130, AT3G58193, AT3G58196, AT3G58220, AT3G58230, AT3G58240,
AT3G58290, AT3G58320, AT3G58330, AT3G58410, AT3G58430, AT3G58520, AT3G58600, AT3G58720, AT3G58900, AT3G58910, AT3G59000, AT3G59120, AT3G59160, AT3G59180, AT3G59210, AT3G59270, AT3G59300, AT3G59500, AT3G59570, AT3G59590, AT3G59620, AT3G59750, AT3G59845, AT3G59890, AT3G59910,
AT3G59950, AT3G60070, AT3G60075, AT3G60080, AT3G60260, AT3G60320, AT3G60410, AT3G60480, AT3G60490, AT3G60540, AT3G60690, AT3G60790, AT3G60910, AT3G61118, AT3G61280, AT3G61340, AT3G61410, AT3G61480, AT3G61678, AT3G61680, AT3G61690, AT3G61763, AT3G61770, AT3G61800, AT3G61810,
AT3G61962, AT3G62010, AT3G62110, AT3G62200, AT3G62380, AT3G62422, AT3G62570, AT3G62580, AT3G62630, AT3G62640, AT3G62650, AT3G62820, AT3G62850, AT3G62930, AT3G62940, AT3G62960, AT3G63040, AT3G63290, AT3G63510, AT4G00234, AT4G00305, AT4G00342, AT4G00350, AT4G00390, AT4G00500,
AT4G00520, AT4G00525, AT4G00590, AT4G00670, AT4G00695, AT4G00755, AT4G00840, AT4G00872, AT4G00880, AT4G00905, AT4G00990, AT4G01023, AT4G01210, AT4G01230, AT4G01240, AT4G01328, AT4G01330, AT4G01355, AT4G01390, AT4G01600, AT4G01735, AT4G01740, AT4G01865, AT4G01883, AT4G01930,
AT4G02005, AT4G02010, AT4G02180, AT4G02200, AT4G02220, AT4G02300, AT4G02820, AT4G02840, AT4G02860, AT4G02930, AT4G03038, AT4G03040, AT4G03115, AT4G03120, AT4G03250, AT4G03260, AT4G03380, AT4G03450, AT4G03505, AT4G03600, AT4G03610, AT4G04077, AT4G04360, AT4G04790, AT4G04972,
AT4G05091, AT4G05270, AT4G05310, AT4G05340, AT4G05430, AT4G05590, AT4G05631, AT4G06688, AT4G07675, AT4G08151, AT4G08230, AT4G08360, AT4G08455, AT4G08540, AT4G08670, AT4G08874, AT4G08875, AT4G08960, AT4G09012, AT4G09120, AT4G09130, AT4G09190, AT4G09490, AT4G09520, AT4G09940,
AT4G09950, AT4G10010, AT4G10070, AT4G10290, AT4G10320, AT4G10400, AT4G10500, AT4G10540, AT4G10695, AT4G10720, AT4G10730, AT4G10815, AT4G10820, AT4G10890, AT4G10955, AT4G11190, AT4G11355, AT4G11393, AT4G11550, AT4G11750, AT4G11810, AT4G11860, AT4G11985, AT4G11990, AT4G12065,
AT4G12070, AT4G12090, AT4G12405, AT4G12545, AT4G12590, AT4G12600, AT4G12680, AT4G12710, AT4G12917, AT4G13030, AT4G13060, AT4G13110, AT4G13190, AT4G13230, AT4G13370, AT4G13500, AT4G13505, AT4G13575, AT4G13580, AT4G13650, AT4G13780, AT4G13840, AT4G13860, AT4G13885, AT4G13955,
AT4G13968, AT4G13992, AT4G14060, AT4G14165, AT4G14170, AT4G14260, AT4G14270, AT4G14272, AT4G14276, AT4G14280, AT4G14290, AT4G14300, AT4G14305, AT4G14368, AT4G14385, AT4G14390, AT4G14490, AT4G14500, AT4G14548, AT4G14820, AT4G14920, AT4G15020, AT4G15053, AT4G15160, AT4G15390,
AT4G15630, AT4G15660, AT4G15670, AT4G15680, AT4G15690, AT4G15700, AT4G15715, AT4G15740, AT4G15810, AT4G15820, AT4G15953, AT4G15990, AT4G16000, AT4G16030, AT4G16060, AT4G16150, AT4G16230, AT4G16270, AT4G16400, AT4G16470, AT4G16475, AT4G16530, AT4G16630, AT4G16650, AT4G16660,
AT4G16695, AT4G16710, AT4G16745, AT4G16807, AT4G17000, AT4G17070, AT4G17180, AT4G17350, AT4G17483, AT4G17505, AT4G17612, AT4G17620, AT4G17680, AT4G17718, AT4G17720, AT4G17790, AT4G17850, AT4G17960, AT4G18080, AT4G18110, AT4G18180, AT4G18220, AT4G18320, AT4G18330, AT4G18372

Family: G2like
Product: Homeodomain-like superfamily protein
GEO sample: GSM1925302
